Kinase: DYRK4 (dual specificity tyrosine phosphorylation regulated kinase 4)
Species: Homo sapiens
Database: KEA3, STRING library
Content: functional partners from STRING

Associated proteins (740):
ZNF423, TAF4, RCOR3, CAND2, NRIP2, RPS6KB2, ACTC1, PPP1CB, ZNF771, ICA1, CDKN1B, ANXA3, MAP3K2, ANKRD44, RCOR2, RBM39, GK, ZBTB26, ZYG11B, ANKAR, TUBB, WDR59, TNS2, DYRK1B, CPA4,
PLK4, DLEU7, PTPN12, GFM1, ERN1, CDC16, CDKN3, RAC3, TUBB8B, SKOR2, PRKACA, MEF2B, CLK1, PPP3CA, LRRK1, CERKL, RIPK4, SIRT7, FAM114A2, MYO9B, POTEH, ADAMTS1, MYG1, IGBP1, CLK3,
MAP3K19, POLD2, POU4F3, CHRNA3, ACTL8, IHH, CHN1, ATAD2, FRYL, FBXW11, TDRD5, TCF7L1, UBE2B, ZSCAN10, HOXD9, PAIP1, KRAS, RABEPK, RAC1, SCAF1, DUSP12, HNRNPCL1, EPM2A, INO80, ZNF518B,
SS18, RBM34, BBOX1, RCAN1, MC5R, ZNF618, DUSP3, CAND1, ANXA7, GGA3, DYRK1A, CSNK2B, USP11, PTPRZ1, DUSP7, PPP1CC, PPP2CB, MXI1, SNRNP25, CDC14A, ARF5, DUSP4, PHTF2, SAXO6, MAOA,
LATS1, FGA, GBE1, MYBL2, DCAF11, WDR73, SEC62, KLHDC1, ANKRD53, SIRT6, GK2, ZBED1, ARL4A, SNRNP35, TUBB6, ARHGDIB, USP24, AAK1, ASB7, SRSF6, GAS7, ARHGAP19, CSNK1D, WDR88, LRRK2,
PPP2CA, NFATC1, TPTE2, MAVS, PTPN23, STK26, ARL17B, TIMM44, SIRT5, SUMO4, CHRNB2, ANK3, DUSP5, ACTG2, PRMT1, SRSF10, MYO9A, ANK2, FOXL2, UBE2A, SGK1, IP6K1, MEF2A, CNBD2, LEKR1,
TUBE1, MAPK13, PPP3CB, PPP6C, ABLIM3, CSNK1E, FMN1, PRP4K, GMIP, EFL1, KLHDC2, ARL5B, GAPVD1, BCL2L12, AMBRA1, DAAM1, TRRAP, DUSP21, GYS2, STK38L, RAP1B, TUBA3D, AXIN2, DUSP9, PRKAG3,
SUMO1, SYNJ1, FOSL1, USP25, MPP2, EHBP1L1, STYXL1, YWHAQ, BRSK2, DUSP23, FBN3, TCF7, CNOT7, ARL5A, SLC2A10, HSP90AA1, ANXA8, ZNF114, RAP1A, ARHGAP45, ZMAT1, SRRM1, VPS39, ANKRD42, FBLN5,
PHAX, TLE4, USP48, WDR33, SLF1, SUMO3, ANXA8L1, MAPK3, SLC2A8, FRMPD4, ANXA9, USP35, SLC2A6, PARVA, GRID2IP, PLRG1, ARF6, DUSP26, SEMA5A, SENP3, SLC13A5, ACTA2, KATNA1, FERD3L, PCDHGB4,
HIP1, PARP11, ANXA2, ARL4C, HNRNPA1L2, NUP107, SGK3, PPP4R1, SZRD1, TRA2B, RHEB, BCKDK, HOXA11, PRKAG2, GNAS, MID1, PTPRG, ZNF48, SRSF4, BTRC, SRF, MON2, ZNF776, STK38, STK32A,
SBNO2, ACTA1, RPTOR, MAP3K3, RPS6KB1, ZBTB20, SFN, PSMC1, TRPC4AP, CPSF6, DUSP28, ACTRT2, RPS25, SRSF1, ARL9, SOS1, DUSP14, TIA1, NFAT5, ARL14, DAXX, POTEG, STYX, HMGB3, CNOT8,
CAMKK1, RBBP4, PTPN18, HNRNPA1, MAPK11, SKOR1, PPM1A, WDR5, DUSP8, EIF4B, SMARCB1, PAAF1, TUBB2B, ACTL7B, HNRNPAB, TRA2A, MGLL, PLK3, TLE1, SLC35E3, HMBOX1, RNF4, RALYL, CCND2, SRPK3,
ACTBL2, TSPAN11, ACTN1, PRKAR1B, ANXA6, PITX1, USP28, STK32B, RBM15B, FUZ, PPM1B, SCML2, RHOC, ZNF41, SOS2, STX1A, FGGY, PTPN1, RALB, HRAS, STC2, TNS3, SMARCA4, RCAN3, AGK,
FAM114A1, PLEKHF1, ALAS2, YAP1, TCF7L2, TNS4, ARL6, FBXO42, USP9X, AMPH, KLF2, RABGEF1, NOSIP, HOMER2, YBX2, PIDD1, EEF1E1, HIP1R, AGL, HNRNPC, TUBA1A, DUSP16, HNRNPA0, RHOB, PRPF6,
SPRY2, CHRNA2, DCAF10, HACE1, SRSF12, SLC2A13, TFEC, CLK2, DCAF7, GTF2H4, WSB2, TLE3, TPM2, YWHAG, EIF4G3, PTPDC1, POTEB2, HNRNPA2B1, TECR, AKR1E2, POTEE, PPP3CC, LMNA, AXIN1, GSK3B,
MYEF2, FOXO3, FRY, TPTE, TUBA1B, RALY, IRAK1, ANXA5, STK32C, SRP19, PDK4, KATNAL1, PPP1CA, RALA, HNRNPCL2, PPP5C, TPM1, SSH3, IP6K2, CHN2, PRKAG1, FBXO8, RHPN1, RBM15, RCAN2,
HNRNPD, ANK1, HNRNPDL, MYT1L, DUSP1, ANXA13, MAPK15, CDC42, ANXA4, ACTB, HSF4, MARK4, DAAM2, PRKACG, TSPAN9, MAP3K14, RRAS, WEE2, UBE3C, CSTF2, ANKRD27, FTSJ1, HSFX2, DUSP15, CLK4,
TUBA3E, PSMC2, SBNO1, SPDYA, SRPK1, PRMT8, ARL4D, DUSP13B, SRSF5, TIAL1, TUBB4A, SYNJ2, WDR90, POLR3D, SDR42E1, MST1R, EIF2B5, TAF4B, TNS1, CUL3, A1BG-AS1, GAK, RAC2, PLPP7, CALU,
CHRNB4, ACTG1, CCNY, SGK2, PTPN20, ANKRD60, IPMK, SRSF9, UBE2I, TNKS, PLK2, PGK1, STYXL2, BMP2K, DNAJC6, CDC37, LAMA3, WNT1, IMMT, ANKRD61, PTPN7, TPM4, SPEN, ATP1A1, TRIM37,
ATP8B2, PLXNB3, HORMAD1, AXL, SHFL, PRKACB, CALML5, HNRNPM, TBC1D25, ACTRT3, TXK, RBM3, NR5A2, PRMT5, POTEJ, POU4F1, LMNB2, EPHA2, PTPN22, PTPN2, SSH2, WDR49, MAP1B, CLSTN2, POTED,
EFTUD2, IFT56, BAZ2B, ATAD2B, TUBB8, CENPE, ZNF703, FKBP4, MCM5, SHPK, PASK, ACTL7A, WDR27, ANKDD1A, PPP4C, HSF1, RNASEL, ARL17A, DUSP19, SENP2, RAVER1, PGK2, CDIPT, YME1L1, TUBB4B,
CAMTA1, MFAP5, EEF2, PERP, PTPRR, TPM3, PDCD6IP, DUSP29, CUL2, SRSF7, TUBA3C, PDK1, SLC13A2, CDK2AP2, SNRNP70, MAPK7, POTEC, WSB1, ZNF207, PKMYT1, DAZL, PRR12, BRSK1, KLHDC10, MEF2D,
PRKAR2B, CHEK2, TREH, GK5, CRACR2A, INTS6, SCMH1, WEE1, MDM2, TRNAU1AP, TUBA1C, RAP1GDS1, ACTR1B, CLSTN1, GPR25, PRKAR1A, VWCE, TNKS2, ACSL4, PLK1, TPR, YWHAB, ROMO1, POTEF, SRPK2,
USP47, MKRN1, LEF1, SENP1, MAPK1, ARFGEF1, EHBP1, YWHAZ, GPR83, RRAS2, ACTL9, ANKRD65, DYRK2, CHRNA4, BOLL, ACTR1A, DUSP22, DUSP2, USP38, PTEN, WDR5B, TBC1D15, MSI2, ANXA11, PRKX,
POTEM, PRKAB1, CDK8, TBC1D21, PIM3, SIRT2, CSNK1A1L, JAZF1, CCNL2, RCN1, DGKE, ARF4, DLG2, PRPF8, CIRBP, ACVR1, BRD3, ARL5C, ACTN3, HSFX1, UACA, PDK2, BRAF, LMNB1, YWHAH,
CHRNA6, UFSP2, TSKS, FKBP5, SEPTIN8, CDC7, ANKDD1B, EIF4G1, PRKAB2, WNT5B, POTEI, ACTR10, YWHAE, FKBP2, CCND3, ANXA10, ARHGAP29, KLHDC9, ARFGEF2, TUBB1, TUBA4A, PDK3, DDB1, RBBP7, RHPN2,
CDC37L1, PSMC5, GSK3A, DCAF12, IP6K3, FGG, HSF2, DUSP10, USP34, RHOA, ARF3, SIRT1, H2AZ1, DUSP18, PDIK1L, ERN2, ANXA1, SLC2A12, SUMO2, PRRG2, GRWD1, SPON2, GYS1, ANKEF1, PPP5D1P,
PRKAR2A, EIF4G2, SIRT3, ARF1, ACTN4, RBM25, USP18, SRSF3, MT-CYB, CSNK1G3, WDR13, NRAS, MAST1, ALAS1, ACTL10, GPNMB, SMARCA2, ACTRT1, USP7, MEF2C, HNRNPA3, ARL11, TBC1D17, WDR38, CSTF2T,
PLK5, ATP13A1, WAC, EEF1G, EIF4H, ANKLE1, MAP3K1, AHI1, ACTN2, SLIRP, MAPK12, GLI1, LEMD3, POU4F2, USP41P, MAPK14, TRIM23, RBM23, CDC14B, NCAPH2, NCCRP1, TRIP12, CNOT1, PTPN5, SENP5,
KATNAL2, CD151, SP7, TUBB2A, NUP37, SERPINB8, ZCRB1, DUSP6, PTPN11, POLD1, CFAP52, MAGI2, CTNNB1, SSH1, USP40
